GO term: ADP biosynthetic process
Species: Escherichia coli K-12
Database: Gene Ontology annotations
Description: The chemical reactions and pathways resulting in the formation of ADP, adenosine 5'-diphosphate.
Identifier: GO:0006172
Synonyms: ADP anabolism; ADP biosynthesis; ADP formation; ADP synthesis
Parent terms: is a purine ribonucleotide biosynthetic process; is a purine ribonucleoside diphosphate biosynthetic process; is a ADP metabolic process
Aspect: biological process
Evidence codes: IMP mutant phenotype

Genes annotated directly (1):
- adk (adenylate kinase): acts upstream of or within, IMP PMID:166976
